microRNA set: cytosolic tRNA wobble base thiouridylase complex (GO:0002144)
Species: Homo sapiens
Database: miEAA, GO Annotations indirect mature

microRNAs (14):
hsa-miR-1250-3p, hsa-miR-153-5p, hsa-miR-4421, hsa-miR-4775, hsa-miR-5699-3p, hsa-miR-593-3p, hsa-miR-6748-3p, hsa-miR-6817-3p, hsa-miR-6818-3p, hsa-miR-6870-3p, hsa-miR-6873-3p, hsa-miR-6895-3p, hsa-miR-7110-3p, hsa-miR-7152-5p
